Curated Gene Ontology annotations of one organism
Evidence codes: ISS sequence or structural similarity

mitochondrial inner membrane (cellular component, GO:0005743)
- MT-CO3 (Cytochrome c oxidase subunit 3): located in, ISS

respiratory chain complex IV (cellular component, GO:0045277)
- MT-CO3: part of, ISS

cytochrome-c oxidase activity (molecular function, GO:0004129)
- MT-CO3: enables, ISS

respiratory chain complex IV assembly (biological process, GO:0008535)
- MT-CO3: involved in, ISS

Organism: Gazella dorcas
